Organism: Homo sapiens
Source: Harmonizome dataset InterPro Predicted Protein Domain Annotations
Set type: protein domain
Association: protein-protein domain associations by sequence similarity to domain signatures
Measurement: association by computational motif search

Genes (39):
AFDN APBB1IP ARAP1 ARAP2 ARAP3 ARHGAP20 DGKQ GRB10 GRB14 GRB7 MYO9A MYO9B PLCE1 PLEKHH3 RADIL RALGDS RAPGEF2 RAPGEF4 RAPGEF6 RAPH1 RASIP1 RASSF1 RASSF10 RASSF2 RASSF3
RASSF4 RASSF5 RASSF6 RASSF7 RASSF8 RASSF9 RGL1 RGL2 RGL3 RIN1 RIN2 RIN3 SNX17 SNX27

Set: Ras-association
Link: https://www.ebi.ac.uk/interpro/entry/IPR000159
